metabolite repair
Pseudomonas aeruginosa PAO1, Gene Ontology annotations

A cellular process that, through single- or multi-step enzymatic reactions, repairs useless or toxic endogenous compounds, formed as by-products of primary metabolism, by converting them into useful metabolites.

Identifier: GO:0110051
Parent terms: is a metabolic process
Aspect: biological process
Evidence codes: IBA biological aspect of ancestor

Genes annotated directly (1):
- PA4949 (hypothetical protein): involved in, IBA
